Organism: Saccharomyces cerevisiae S288C
Source: Saccharomyces Genome Database phenotype annotations

Genes whose perturbation gives this phenotype (1):
- YAH1 (adrenodoxin): reduction of function, classical genetics, extended lag phase and exponential-phase cell doubling time ~1.3-fold slower than control PMID:28867595

Phenotype: metal resistance: decreased (copper(II) nitrate)
Parent terms: is a metal resistance: decreased
